cysteinyl-tRNA aminoacylation
Danio rerio, Gene Ontology annotations

The process of coupling L-cysteine to cysteinyl-tRNA, catalyzed by cysteinyl-tRNA synthetase. A cysteinyl-tRNA synthetase is a class-I synthetase. The activated amino acid is transferred to the 2'-OH group of a cysteine-accepting tRNA. The 2'-O-aminoacyl-tRNA will ultimately migrate to the 3' position via transesterification.

Identifier: GO:0006423
Parent terms: is a tRNA aminoacylation for protein translation
Aspect: biological process
Evidence codes: IBA biological aspect of ancestor; IEA electronic annotation

Genes annotated directly (2):
- cars1 (cysteinyl-tRNA synthetase 1): involved in, IEA; IBA
- cars2 (cysteinyl-tRNA synthetase 2, mitochondrial): involved in, IEA
